Organism: Homo sapiens
Source: ChEA3 tissue library, ovary
Content: genes co-expressed with the factor in samples of this tissue

Co-expressed genes (300):
UCHL1 C1orf50 HMGA1 SALL2 LSG1 PRDM8 MYEOV GBX2 HMGA1P2 C11orf68 MMS19 DPY19L2P4 PDLIM7 CCN1 FOSL1 TUBB2B SMTN DNTTIP1 MAGEB18 AC108463.2 TUBB2A KLF14 PKN3 CSH2 ELFN2
LHX3 BOP1 AMOTL2 EFTUD2 C8orf58 HOXA6 HMGB3P13 ASB1 KRTAP2-3 TEAD4 CHST10 GPR4 MYL7 TOE1 UNC119B MRPL30 NUDT17 SLN RP11-164H5.1 PLK4 TCOF1 CDK5R2 WDR46 RP13-88F20.1 GET1P1
GNGT2 GAD1 CDC20 NKX2-8 SMARCE1P3 LAYN RAB3B CRYBA4 KCNG1 UBE2F-SCLY AC007279.2 FOXD1 RPS7P11 PRPF19 TEX13B RP11-379B18.1 RPS3AP14 SPSB4 C1QTNF2 BAX CTD-2290C23.1 CTD-2501B8.5 RP11-115P21.1 ZIC2 OR2AG2
IL27 SLC7A10 SMARCD1 RP11-747H12.3 PXN DRAXINP1 RP11-1100L3.4 CORO1C RPL34P27 RP1-315G1.1 RP11-266I3.8 PLA2G12AP2 RP11-478C6.1 ATP5MGP2 MTND1P3 DDX11L5 RP11-97F8.1 FGF1 RBM22P7 ELOCP3 GHC-1077H7.2 RPL19P1 WDR5 MTATP6P17 BARHL2
RP11-22C8.1 IGHVII-53-1 RBM22P6 MTCYBP24 AC024082.3 RP11-443I9.1 OSBPL9P4 SRSF10P1 RP11-388G3.1 RP11-521C20.1 KPTN STEAP1B GAPDHP33 OR52A1 OR2S2 SLC2A7 RPL7P25 AC006987.6 ANKRD63 SNCB NUDC RPL7L1P12 SPINDOC LRRC20 RP11-424C20.2
OR51V1 RPL7L1P11 DENND2A EXT1 PSG10P PPIF RRS1 GEMIN4 RP11-168A11.4 OR8B9P CER1 FAM181B TACC3 USP12PY IQCJ-SCHIP1 PSMD10P2 LLPAC-136A2.1 TRAIP UBE2V1P9 HMGB1P8 AP2S1 RP11-136I13.1 SERPINA2 CCT7P1 MRPS2
TONSL CDH24 ADH7 SIRAL2 GPRIN1 RADIL TAGLN3 PMEL RAC3 PJVK RP11-215A19.2 RP11-472B18.1 RBMS2P1 NPW FOXD3 ADD2 TCHP CTC-458A3.1 MTND4P21 MYF5 PLCG1 CDC37 APBB1 RP11-551L14.8 SLC52A2
CDK4 KIF2C RP11-486M3.3 CH17-13I23.3 TK1 GPR176 SMG6 RP11-819M15.1 MRM3 MCIDAS KRT18P27 VN1R82P RP11-466G12.2 TUBA1C POLR1E VDAC1P8 IGF2BP2 RP11-159H20.3 TIMM22 FJX1 RRP12 POU5F1 RP11-768G7.1 IP6K2 RP11-1021N1.1
ADRB2 MED22 VAT1L SH2D5 CTC-559E9.6 CDH10 FOXM1 TBC1D28 DCUN1D5 MAEA TRIML2 DDAH1 WDR77 RP11-14I17.1 WNT5B RP11-701P16.3 FABP5P7 RP11-471G13.5 YKT6 SNAPC2 RPLP0P6 TNFRSF6B PRTG DBF4B MTND2P5
COTL1 PCNPP3 STAG3 TTLL4 FXN RPL21P135 FSD1 RGMB CCNHP1 SULT1C5P RECQL4 CIR1P1 HDAC3 SLC7A6 DDX6P2 C20orf173 CAMKV RAC1 FUT1 FYN POLR3G OR6L1P OR2G3 BTN2A3P RP11-128A6.3
RFLNB MTND5P1 AC003045.1 PA2G4 RP11-632K21.3 TUBB8P2 ERCC2 PRDM13 ZNHIT6 ORAI1 PSME3 MYL6B AFG3L1P RUVBL2 LIN28A EIF3G BATF3 VIM WNT10B SSRP1 RP11-449L13.2 MRPL37 PLK1 NF1P4 SGTA
ALX1 WDCP ZNF781 ABI3 ARHGEF25 FHL2 HES3 RP11-362F19.2 PSMD2 RP13-258O15.1 TRIP10 GAPDH DAPK3 TUBB4B VAT1 OSTCP2 AC006026.1 TRIM39 CDC42EP2 HBEGF KRTAP4-16 PRMT5 GTPBP4 SPEF1 MKRN9P

Transcription factor: NKX6-1 (NK6 homeobox 1)
